Organism: Homo sapiens
Source: Probes & Drugs

Targets (5):
- CHRNA3 (cholinergic receptor nicotinic alpha 3 subunit): cellular pActivity 5.96
- CHRNA4 (cholinergic receptor nicotinic alpha 4 subunit): cellular pActivity 5.19
- CHRNA7 (cholinergic receptor nicotinic alpha 7 subunit): cellular pActivity 7.48
- CHRNB2 (cholinergic receptor nicotinic beta 2 subunit): cellular pActivity 5.19
- CHRNB4 (cholinergic receptor nicotinic beta 4 subunit): cellular pActivity 5.96

Compound: PD128350
